# Mlec

Organism: Mus musculus
Source: miEAA, miRTarBase mature

microRNAs (10):
mmu-miR-466n-5p mmu-miR-466k mmu-miR-669n mmu-miR-466i-5p mmu-miR-592-5p mmu-miR-362-5p mmu-miR-466d-5p mmu-miR-425-5p mmu-miR-541-5p mmu-miR-466l-5p
